retinitis pigmentosa 33
Xenopus tropicalis, Alliance of Genome Resources disease annotations

A retinitis pigmentosa that has material basis in mutation in the SNRNP200 gene on chromosome 2q11.

Identifier: DOID:0110366
Synonyms: RP33; SNRNP200-RELATED CONDITION; SNRNP200-RELATED DISORDERS; SNRNP200-RELATED DOMINANT RETINOPATHY
Parent terms: is a autosomal dominant disease; is a retinitis pigmentosa
Evidence codes: IEA electronic annotation

Associated genes (1):
- snrnp200 (small nuclear ribonucleoprotein, U5 200kDa subunit): implicated via orthology, IEA based on BRR2 (Sce), SNRNP200 (Hsa), snrp-200 (Cel)
